CD40 receptor complex
Homo sapiens, Harmonizome dataset GO Cellular Component Annotations 2023

A protein complex that contains at least CD40 (a cell surface receptor of the tumour necrosis factor receptor (TNFR) superfamily), and other signaling molecules. (Gene Ontology, GO_0035631)

Link: http://amigo.geneontology.org/amigo/term/GO:0035631
Set type: cellular component
Association: gene-cellular component associations from curated gene annotations
Measurement: association by literature curation

Genes (11):
BIRC2, CD40, CHUK, DIABLO, HTRA2, IKBKB, RNF31, TRAF2, TRAF3, TRAF5, TRAF6
